Organism: Homo sapiens
Source: GTRD 20.06 (part 1 of 6)
Method: at least one ChIP-seq meta-cluster of the factor in the promoter, -1000 to +100 bp from the transcription start site

Bound genes (16748):
UBE2C, SCMH1, POGZ, NUFIP2, ENSG00000259424, ENSG00000213082, ENSG00000253695, MIPEP, LOC645266, MESP1, DLGAP1-AS6, GPX7, TOX4, ENSG00000279363, AP4E1, AKAP13, IGLV9-49, HSBP1L1, OLA1, ADAM11, SP2, NUP37, ENSG00000260498, HAUS3, TNS1,
HEBP1, RERE, ENSG00000271380, CAPN1, SCRT2, TBC1D14, UBR5, AC012065.1, ENSG00000206120, MN1, ENSG00000235120, DESI1, ANAPC1, DDAH2, ABLIM2, ABCA15P, ENSG00000260403, ANKRD54, FAM193A, DHX15, RPS20P28, ZNF407-AS1, NABP1, FGF12, NSUN6,
BMF, PDCL2, ENSG00000257129, TOB1, HNRNPU, NEIL3, PHF20, DUSP22, PLXDC1, NMRK1, ENSG00000239828, PKP1, PPP2R3B, AC007405.2, MICOS10, PNPLA8, GFER, EFNB1, DUSP16, CLEC4OP, AL662791.1, SULT4A1, PRKAR2A, RWDD4, CREBZF,
RPL23, MIR190B, ZBTB2, ZNF319, ENSG00000214439, SAP130, PRELID3BP5, ENSG00000273084, PTGR2, C1QTNF1, MIR3124, PRPF19, ENSG00000203441, CAP1, ENSG00000249085, SH3PXD2B, NDUFAF3, MARCHF1, ATP7B, DBF4, WEE1, ACADSB, LINC01285, MBD2, ATP6V0D1,
TM4SF1-AS1, SNORD30, ARMC9, PGK1, ARL16, MAP3K15, GLMN, SLF1, STAG2, AC106789.1, SMYD2, ENSG00000274547, NLGN1, QRICH1, RABL2A, INCA1, METTL22, KIAA1671-AS1, TRIP12, SYNJ1, STOML2, PPP4C, ACER3, EGFLAM-AS4, PCAT7,
FNDC10, RTL8C, ZNF532, PTTG1IP, CYB561D2, P4HA3, CEBPB, TSNAXIP1, SNHG11, VPS9D1-AS1, PNPLA6, ENSG00000254791, SF3B5, EIF4A2, RBM12, HOOK1, EPHX3, ENSG00000259595, RSRP1, ANKRD33B, ENSG00000272455, CRBN, MIR4746, SAV1, TMEM26,
ZNF559, PSME3, SNORD93, LINC00620, MARCKSL1, SRSF2, ANKRD34A, ZNF514, ACAN, TAF15, IL12A, CCDC32, MARCHF2, GNG8, ENSG00000228737, DUSP19, COL23A1, NRSN2-AS1, SYPL1, DLX1, DKK2, DRC12, DDX60L, NAP1L1, RTEL1-TNFRSF6B,
ENSG00000224043, DDIT3, ZFP14, MFAP2, MRPL4, PXDN, SPSB3, RNA5SP283, SAXO1, SATB2-AS1, PPP4R3A, ZNF583, EIF6, GPRASP2, MTARC2, TPD52L2, DISP1, RPL36, ZMPSTE24, TLCD3A, VRTN, RUVBL2, RN7SKP175, RABL2B, GPRIN1,
SPEN-AS1, BMPR1B, GLRB, OBSL1, MYT1L, SH3GL1, C9orf72, DERA, FBXO45, USP46-DT, GLB1L, ELOA-AS1, GEM, CKAP5, SPTY2D1, CAPRIN1, AL160291.1, POM121C, AC004882.2, SEZ6, TBXAS1, RHOQ, ANKRD13B, ENSG00000256742, TSLIG2,
MIR5188, SPOCK1, ZBTB25, MPHOSPH8, AP5Z1, ZNF106, MTLN, SPG21, AC001226.1, AUTS2, CTXN1, AC004156.1, TSLP, PCMT1, TRAPPC2L, DENND4A, HOXA6, DIS3L-AS1, ANO3, WDFY2, FAM174C, MIATNB, CCM2L, TPCN2, SNORD83A,
LIMCH1, POLR2H, CHPF, LRRC49, ENSG00000276784, TMEM11-DT, CHMP4C, FGFBP2, PAOX, ENSG00000267278, NAA40, HEIH, RHBDF1, ITGA11, MIR6790, MCM4, AC120498.9, MBOAT7, NTM, KL, MARK3, ARL4D, SPINT1-AS1, ANKRD18B, ZNF767P,
ENSG00000250508, ENSG00000269590, ZNF670-ZNF695, PRDM15, NRF1, INSR, EXD1, ENSG00000277502, CIMAP1D, FOCAD, DERL3, S100A10, URB1, ENSG00000269388, STK16, ENSG00000179082, HSPB9, PRMT1, EEF1B2, XXYLT1, PANK1-AS1, USP6NL-AS1, RXRA, TCTA, PSIP1,
UBE2W, HDHD5, METTL23, VPREB1, HSPG2, SUPT4H1, RBM17, RSU1, AC116351.2, ADGRE2, LAMB3, ELOVL1, HMGA1, ENSG00000267265, ENSG00000227141, RPS27L, AL513320.1, ID4, PSD3, RCL1, RNF182, YLPM1, FOSL2, CYB561A3, IQCC,
ENSG00000203804, SLBP, MEIS2, RIMKLB, MEF2C-AS1, SNHG33, ENSG00000283619, ENSG00000145391, RAB11FIP4, AC026471.1, EZH2, BRSK1, CHSY1, FOXP1, LRATD1, LBHD1, GTF2I, SPAG16, SEMA4G, LUC7L, ATP6V1G2-DDX39B, NDUFA11, CDK18, SLC25A29, ENSG00000270419,
CEP104, CPNE1, CCDC27, SETD9, COL19A1, RPL37P9, CDK2AP1, MIR3651, RHBDD2, DEPTOR, LINC00466, GSG1L, ELMO3, ENSG00000267905, ENSG00000237879, KIF5B, ENSG00000255139, CRYZ, ZBTB11, MIR3913-1, MBNL2, CCM2, TRPV4, SLC25A12, FAXC,
ZNF451, ZBTB1, ACAP2, AC112907.1, PER1, TOP1MT, STAT2, LOXL1, ENSG00000279988, AL592295.4, GABRB3, WNK3, CYB561, ENSG00000227014, TNRC6A, ERICH1, ELF1, GPRC5A, IPO9, PYCR2, ULBP3, SOCS7, VPS35L, HSDL2, UBAC2,
AC239799.1, LINC01159, NHSL1, VWA1, NECTIN1, SOCS3, ENSG00000253320, LNCOC1, SCN5A, HMGB3P22, RIPK1, TAOK1, CCDC134, ARFGEF1-DT, GINM1, DYRK1B, KRAS, DUSP2, AC069185.1, ENSG00000276141, DMGDH, AC025442.1, PTPN12, RTL5, CDC42SE1,
PIGX, SENP7, AC243585.2, VSIG10L, TIMM23, SHOX2, A1BG, ENSG00000269755, ZNF79, STX10, SLC36A4, MLC1, AC105137.2, ENSG00000272741, S100PBP, PRCC, PAXIP1, CTNNB1, RBM45, AP000911.1, ZMYND19, AC026471.4, AL354892.1, AC048341.2, DDX39A,
ESRP2, D2HGDH, POM121L2, PPM1M, TADA1, LOC100310782, ATG2B, SF3A2, LINC01703, SIDT2, LITATS1, CA8, MTR, TBX1, CCND1, ENSG00000241990, SUGT1-DT, H2BC8, RNU1-58P, SMIM1, VSTM2L, ACTN3, MICU1, SDAD1, BRMS1,
RPL21, MPPE1, GPR176, PRDM10-DT, METTL2A, LINC01011, ANXA11, FOXRED1, MTTP, SCAF8, ENSG00000279865, TMTC3, SRCIN1, SOD2, PLPP5, LRRC20, ATP6V0B, AL627171.1, DOCK4, COX6C, DDX5, ENSG00000244159, VTRNA1-1, CDK5RAP3, CCT6P1,
SHISA5, KCNG3, GTF2IRD1, TEP1, SGSM3, TSC22D1-AS1, TET1, AL359711.2, SNORA68, CHCHD6, HNRNPH1, FKBP5, MRPS9, CBL, ENSG00000234636, NOXO1, SPOCD1, TGS1, ARHGAP27, DDX52, VPS26B, ENSG00000249332, SNORD42B, RGS5, RPL34,
SLC60A2, PPP1R35, EEA1, CCDC146, STON2, ENSG00000224032, ENSG00000213232, NLRX1, GALNT12, ARSA, POLR3B, NT5DC1, ENSG00000254114, AC026691.1, SFMBT1, RPS24, CLN3, PRKDC, MED10, SINHCAF, PPP3R1, CCDC22, TSR3, EPB41L4A, LAS1L,
IP6K1, MCAT, PHF24, L3MBTL2, MIR3188, AC099811.5, ENSG00000259943, SERTM1, ZNF365, NUP98, ENSG00000259475, TSPAN3, CPSF7, EPN1, NSMCE2, S1PR2, EIF4EBP2, CCDC87, ZCCHC2, GUCD1, ENSG00000258790, ENSG00000260281, CEP44, CYFIP2, UNC13A,
CNPY2, EFHC1, MIR378D2HG, BCL3, SLC30A4, SPTSSA, CTSV, RBP1, ENSG00000229582, INTS6L-AS1, PI4KB, TBC1D25, ZNF829, BEST1, RYK, PLPP3, KDELR1, STEAP4, SLC68A1, LAMTOR5, SLC45A4, SEMA3A, AL357673.2, LRRC73, SHISA2,
MIRLET7IHG, DRC4, MTA3, TFCP2, CUL2, CD99L2, ENSG00000232455, EDN1, LOC124907880, KIF26A, AC007881.3, ANKRD28, ENSG00000250264, CLCC1, PPIC, SGSM2, ENSG00000251003, AP002807.1, TGOLN2, B3GNT7, KCNA2, CIMAP1B, AC004895.1, SORCS2, MIR1289-1,
LAMB1, DST, FLJ13224, LGALS8, ENSG00000274922, TAFA2, CFAP300, CSRNP3, RNF185, GUSB, HTD2, MRPS25, SPART-AS1, MED24, CDR2, C1orf159, TEAD2, LRR1, ENSG00000198106, SNX10, MIR4434, SBDSP1, ENSG00000232104, FAM53A, CRLS1,
NUDT4, DERL2, MLLT3, ENSG00000279422, PCED1B, ENSG00000228293, ENSG00000228782, TTC21A, TEAD4, NBAS, ENSG00000267477, RNF227, AC254629.1, PCNP, AOX1, FBLIM1, COL2A1, FASTKD3, GET3, RTEL1, JMJD8, PNRC1, LINC00937, HILPDA-AS1, ALDH1A3,
AL031710.2, ENSG00000240463, KCTD10, ENSG00000283580, DKKL1, ENSG00000264488, MISO1, XPO6, RNASEH2B, CBX3, KCTD8, AC004771.4, PRDM6-AS1, AKAP10, USP22, TMTC4, AL451085.1, BSG, ENSG00000257582, ENSG00000236153, TTC8, OST4, DLGAP4-AS1, MRPL19, ENSG00000258677,
OVCA2, TAB2, ENSG00000119812, HSD17B14, RPL5, PRKAR2A-AS1, C19orf47, AL158211.3, UQCRFS1-DT, NALF2, DDX3X, SRD5A1, RNF139-DT, KAT6B, CASP2, SRP14-DT, CPS1, PHLDA3, DMTF1-AS1, HELB, PPIG, NUDT22, MAMDC4, AL162171.1, SESN1,
SSNA1, SERINC5, PNMA8A, WDR11, ECHS1, SLC17A9, DENND5B, BAG1, FAM240C, NIPSNAP2, ERLIN1, MALSU1, AL034428.1, BLVRB, FBL, SESTD1, ATAD2, LMF1-AS1, ATP5MG, AC096536.2, PRKCE, SLC16A1, UVRAG, LINC00957, ECHDC2,
CSAD, SASS6, TULP4, ENSG00000271002, EREG, FAM229B, GANAB, AKT1, UPF3B, WNT8A, BEND7, ACIN1, TBC1D9B, Z95114.4, ATF5, MXRA8, SERHL2, AMPD3, ENSG00000276116, AL139099.4, AC087164.1, SKIL, ENSG00000203497, BYSL, LINS1,
MISFA, GSX2, TRNP1, ATOH8, SPDYA, TRAF4, NEPRO-AS1, RBL1, GDF15, HDIP1, SQLE-DT, AC012307.1, IFITM1, TSPYL4, MIR99AHG, HIP1, ENSG00000276302, ENKD1, REC8, AC008572.1, AL133370.1, CROCCP2, ENSG00000273046, MFSD6, AC051619.8,
ENSG00000232060, ENSG00000251508, RBAK-RBAKDN, H3-3B, GPR78, PSMC2, TOR1A, C16orf46, DUSP10, H2BC11, CSTF3, TEAD3, TTLL11, CHST14, IGFL4, ICA1L, PDXP-DT, PGRMC2, ZFYVE9, KRABD3, INTS13, AHCYL1, AIP, DNLZ, ZNF573,
SRPRB, GPR155, NHLRC2, LINC00869, AC017002.1, RNFT1-DT, DCST1, ENSG00000282836, MRM3, GAN, ENSG00000245156, PRPS1, BAHD1, MIR4520-2, AC073842.1, SERPINH1, PPWD1, NCDN, TUT7, CYSTM1, ELK1, ENSG00000224358, MIR634, PPP4R1, MIR5696,
FBXL7, ALG12, SERPINE1, ZNF189, NR6A1, PDRG1, ZCCHC13, ZFYVE1, KCNJ2, FLOT2, TMEM91, ENSG00000233639, MPP3, PRRG4, LINC02321, LMF2, SLC48A1, CTSO, FOXJ1, SMIM10L1, ENSG00000237557, POLR2J4, LINC00652, GOLPH3L, SSX2IP,
NRG4, SEC61A2, MYCBPAP, ADISSP, ZNF277, VPS4B, COQ8A, H3C13, GRIK4, ENSG00000261647, AGK, PPP2R5CP, NOSIP, LOXL1-AS1, PAK1, ENSG00000235021, ZBTB17, DNAJB1, AKAP1, TRAF5, RELL2, CASC3, UTP6, NR2F1-AS1, KMT2D,
LRRC42, SRRM1, GPX4, SLC5A4-AS1, ATP5PB, SNRNP35, ENSG00000279198, SAMD11P1, LOC107984918, ENSG00000274322, COCH, ADORA2A, BUD31, MTFMT, UBE2E2-DT, VSNL1, GUCY2GP, LANCL1, FTSJ3, TUBGCP4, RETSAT, LINC00612, NLRP14, PGGT1B, ENSG00000279859,
ENSG00000274798, COPE, IQCN, EPHX2, LAPTM5, TNRC18, AC139887.4, ENSG00000232098, AC080188.1, PTGS2, CERS4, NUDCD2, AC022509.4, RNU6-231P, AC064836.3, AL162713.1, ZNF211, ENSG00000271200, RALYL, PDHX, ENSG00000204709, AL161729.2, MFSD6L, NHLRC3, AC079790.1,
TTLL12, SLITRK3, TRA2A, PAWRP1, STEEP1, PDZD8, NUBP2, ARL6IP1, GLUD1, PLD3, TGM2, CAPN2, DEDD, NUDT9, POLE2, RNF212, AC016876.3, CKAP2-DT, ZNF843, ABHD14A-ACY1, COPS7A, TMEM138, FAM169A, OAZ1, MRNIP-DT,
H2AC10P, CREB3, LMNTD2, VWA5A, ENSG00000275468, TRIM59-IFT80, CNOT2, POLR2J, NECAB1, CASP7, RNVU1-22, AP001893.3, PGAM1, SLC28A2-AS1, NOP10, KIF23-AS1, NCAPG, ASF1B, GALNT2, CASZ1, C12orf57, CWC27, HEXA-AS1, SNORD61, EXOC4,
LMBRD1, MTCP1, STIMATE-MUSTN1, COA4, CPSF4, SLC25A22, BRINP1, IZUMO4, LOC101929270, ENSG00000237298, RABAC1, B4GAT1, CIZ1, NRSN2, ENSG00000259132, PSMD8, IGSF21, GAB3, MMP16, ENSG00000196096, ENSG00000269749, SLC16A11, WAPL, MORN2, WNT9A,
ME1, CYP24A1, NEURL2, FOXL1, KSR1, ELL2, ENSG00000245768, MITF, DCAKD, ENSG00000273129, CFAP298-TCP10L, DRG1, SDK1, CHCHD5, DNAH8, Z98752.4, ENSG00000225979, PCMTD1, RHOT1, RACGAP1, HES1, HIVEP3, RPL7A, BZW1-AS1, DSTN,
CFAP251, BRD4, AL356019.1, PHOX2A, COLGALT1, AC020910.5, CTU2, AC009403.2, PDCL, SIRT3, AC073842.2, DRD4, SCARNA18B, POLR2J3-UPK3BL2, CEP55, MANF, USP43, HNRNPR, HOXA10-AS, ZMAT5, ENSG00000261147, RAD9B, SFR1, MIRLET7I, RND1,
ENSG00000261459, ENPP1, IRAK4, ENSG00000264148, L3HYPDH, CASP8AP2, MCM3AP-AS1, ZNF350, C3orf38, SSH1, USP13, HECTD2, RN7SL402P, ENSG00000260430, EPM2AIP1, TLE6, SCARNA2, METTL14, ZNF780A, SIAH1, LENG1, DNAH17, AC055811.3, BNC1, PRSS23,
LACTBL1, GPLD1, GRK3-AS1, SYN1, TUBB8P1, ARF1, SH3TC2-DT, LRRFIP2, TENT4A, CRY1, MIR219A2HG, SNORA13, CMPK1, CHRDL1, ARPC4-TTLL3, TSPAN5, COPS8-DT, AC073046.1, CNPPD1, NCSTN, HOXC-AS2, ARMH4, ARMC8, DNAH14, NPHP3-ACAD11,
MROH8, LRPPRC, KLHL35, ARL5B, DHX35, MIR6804, ATP5F1A, PSEN2, KNTC1, TBCB, SAC3D1, OCEL1, MT-TF, LDB1, VPS37D, LZTFL1, GOT2, XBP1, MIR6819, AHRR, DDX51, SYCE1L, CDHR2, ZNF460, MYO15B,
FHOD1, LRRC59, DLX6, ENSG00000282278, RBM5, PLK3, LIN7C, KLHL11, ST6GALNAC6, CTPS1, LOC101927608, SCAMP4, SNORD58A, KLRG2, RNVU1-31, FER1L4, SLC41A2, SKA2, DUSP14, FAM194C, SUGCT, EXOSC8P1, COL17A1, HMX3, EIF3G,
DNAJC1, CCT8, ENSG00000279584, KRT18P55, ENSG00000280422, ZNF563, GCNA, LNCTAM34A, AMER3, ENSG00000272967, CES3, PTK2, CNIH3, RCOR1, SH3BP1, HPCAL1, LMO1, BMP2K, ALG1, FREM1, SAFB2, ENSG00000233483, RCSD1, TMX2, PARP3,
PTBP2, MIR4754, PDZRN3, GBX2, RPA1, RARS2, LINC02395, CA12, PPP4R4, PPP2R5C, LRRC32, ENSG00000283201, SLIRP, AC011445.1, SP8, TUBGCP5, PLEKHH3, YPEL3-DT, CKS2, SNRPE, SIN3A, ACY1, INPP1, ZNF787, ENSG00000177418,
ENSG00000275198, SRM, WWC2-AS2, KIFC1, SLC9A1, ZDHHC9, DCAF1, GBX1, ENSG00000263312, NKX6-1, CXCL8, SAMD3, C20orf144, ENSG00000260018, KLHL5, ENSG00000231920, GPR176-DT, PRR12, ENSG00000249216, ENSG00000233797, BICD1, KIAA0319, NFKB1, AC012358.3, ID3,
DNAI1, EBF3, ENSG00000259655, TMEM192, WRN, INSIG1, TLL1, AC022784.3, CLTA, ENSG00000223375, NKAIN4, ENSG00000279691, TTC12, PARP1, ARHGAP26, USP42, ENSG00000253553, LOC124900275, ENSG00000272921, NEUROD6, ATP13A4, TTC23, ABT1, NRG2, MRPL9,
TSNAX-DT, LOC105371734, AC012150.1, MGAT5, SLC35E1, ZBTB35, SP5, THG1L, PRELID1, PHC2, CYP20A1, TXNRD1, SMC3, MDH2, ARID2, MATR3, CORO1C, CCDC39-AS1, RASSF7, ELANE, PNPO, LINC03234, KCNJ5-AS1, SLC9A9, AP005137.2,
AL590714.1, ZRANB2, ACOT2, ENSG00000258957, APEX1, CENPBD1P, ATG101, IRS1, AL034548.1, CPAMD8, MTURN, TXNIP, PLIN2, RPAP1, HSD17B4, RABGEF1, SMG1P3, ERCC1, KPNA3, WDR36, BX255925.1, ITGB8, ENSG00000256100, AC141002.1, RNF224,
UFD1-AS1, BARX1-DT, LINC02408, UQCC2, PRDX5, MARCHF4, ASCC3, TBC1D5, COX5A, ZNF280D, RBBP9, EFCC1, EPSTI1, STK38L, SCNN1A, SLCO3A1, EFCAB11, SPATS2, ZNF675, ADAMTS1, CDK5, CCDC117, RIPPLY2, WDR83OS, LOC645967,
RAB3D, RPAP3, ANKRD12, NEMP2-DT, KIF20A, ENSG00000233656, SOWAHC, CCPG1, LMCD1, IL12B, TUBB4B, COQ10B, SMNDC1, HNRNPL, ENSG00000279069, RPL17P39, TSEN54, MORN5, LHFPL6, JAZF1, ZNF615, SELENOM, ENSG00000267422, IGHD1-14, TTI1,
MYO1E, CMIP, CINP, KDM8, ATXN7L3, USP3-AS1, TSTD2, OLR1, NHP2, ANTXR2, SPCS2, FZD1, RN7SL555P, MAST3, LINC01508, AC008735.1, FZD5, SLC30A1, SIVA1, ROR1, EIF3K, RFT1, PLEKHH1, ESYT2, SEPTIN5,
REV3L, ERMAP, APBB3, ENSG00000266969, PREP, CYP26A1, AANAT, KCNE5, WDR77, GALNT6, ODAD4, AC120024.1, SUFU, SLC25A45, ENSG00000264772, APLP1, YWHAE, JTB-DT, FOXL2NB, GPR39, RAB1A, MIMS1, TMEM245, LIX1L-AS1, ALG13,
SNORC, TAF6, C12orf75, SLC35E2B, CHD6, HOXC4, GNB1-DT, LRTM1, IL10RA, FBXO25, ADAM8, ZNF480, ENSG00000213612, BMP2K-DT, SNTB1, ANP32B, ISY1, PALLD, TACC2, TGFBR2, LINC02202, ENSG00000282527, DNAJC13, FGFR1, MT-TY,
AL691482.3, MVK, BRI3, AGBL1, RFXAP, SLC5A10, UTRN, EGFLAM-AS5, PDSS1, DUSP8, GAMT, STRA6, ZNF230-DT, PUF60, ENSG00000255508, SEMA3F, SSPN, ZNF641, PUM3, SSU72, MT-TH, ALOX12B, ATAD3B, ENSG00000230695, ZNF562,
MTARC1, KAZALD1, OSBPL9, AC025287.3, ENSG00000227036, ORMDL2, MT-ATP6, ZNF234, ENSG00000248121, PKD2L2, SRGAP1, KCTD18, ZNF407, FANCM, MIR34C, HMGN1, ST3GAL2, AC064801.1, ZBED8L, ARSK, TMEM50A, ARID4B, WNK2, PSMD14, FBXO41,
PGAP6, ELK4, MBLAC2, TMUB2, YKT6, PAFAH1B2, TRIM69, RFTN1, PCOLCE, NTRK2, XKRX, AC123595.2, ENSG00000236269, RBPJ, MTRES1, ENSG00000280233, EGR3, NELFCD, AC019257.2, MOB1B, COMMD1, ZNF12, SECTM1, DNAJA2, AC012507.3,
FARP2, CAMK4, ENSG00000248511, PHGDH, DECR2, SHARPIN, RPL7P28, DEDD2, AC003986.2, MIR6841, SEC22B, MIDN, ENSG00000237945, CDH3-AS1, SFT2D2, RNU6-660P, ENSG00000255432, RPL18A, RAB37, ARID3C, ADCK1, PLCD3, SLITRK5, KIF1C, DDX28,
PHLPP2, LSM7, TBL3, SRSF10, SGPP2, LETR1, KIF13A, DDX19A, CC2D2A, TEX14, AC127496.5, SNORA16A, ENSG00000235636, SLC22A23, RBM8A, CCNJ, ENSG00000220347, TONSL, CCDC185, SRP68, FGF8, ANKRD10, UTP18, NEMP1, NOC3L,
S100A2, OXR1, CLDN14-AS1, HMG20B, BDNF, ENSG00000273049, NUCLEOLIN, AC008875.1, CEP152, CAPN10, ENSG00000260657, GNE, MAD2L1BP, MRPS33, ZNF512B, LAMA4, MID2, ENSG00000267228, YPEL3, SRRM3, PKN3, LOC100422399, UTP14A, DPP3, TNFSF12,
STX5, PLA2G6, IQUB, GMNN, U2AF1L4, TGIF2, FAS, RALGDS, GATD1, FHIP1B, GCAT, RPL10, ZNF143, CGAS, SLC35A2, ENSG00000232412, ZBTB12, SRSF6, ENSG00000259843, SCIRT, RNA5SP21, AL353801.3, MIDEAS-AS1, ENSG00000248235, AC022007.1,
RABL3, DNAJC3, NLRC5, TDH, AC110769.2, MAML2, RNU6-302P, GPC3, SOX9-AS1, RNU5A-8P, SDHC, SYNRG, LINC01779, POU3F1, WDR82, FAM53B, PCNX4, GPX3, NOL11, CEND1, PTCH1, PLEKHF2, IMMP2L, TP53, ZNF226,
SLC25A51, SUSD5, EIF4G2, ENSG00000261017, AC008443.3, MIR574, ENSG00000262660, RMDN3, C11orf24, ENSG00000279147, LINC01495, GTF2IP4, MINDY3, HOXC6, ENSG00000255439, ILF3, BMS1P1, VDR, FAM32A, MIR4470, FANCG, WARS1, ARMC10, EPM2A, AC008115.3,
MIR4733, NDOR1, WDR41, ENSG00000271727, LOC124900430, ENSG00000228350, PPP1R7, COQ10A, ADPRS, AC022098.4, EXOG, SUPT16H, ENSG00000248101, AC008735.2, RBCK1, GPHN, FIS1, PCDHGC3, ZEB1, SYNJ2BP, MIR193BHG, ENSG00000255121, MAGT1, ENSG00000270598, ENSG00000228432,
RPL30, ST6GAL1, FBXL18, API5, MIGA1, SNHG21, C1QTNF6, CARHSP1-DT, NAA80, LIN54, RNF167, RCAN1, DOLK, LOC105369728, ZNF321P, ENSG00000271677, ITGB1-DT, CTNND1, TEFM, ENSG00000223799, OPHN1, CATSPERE, MYO7A, EIF1AD, AC245052.1,
ALDH5A1, SNRPD1, MIR3181, KCNS3, IER2, CLDN16, DNMT3A, MIB1, ACTN1-DT, MLLT1, EEFSEC, C11orf21, CD46P1, VMP1, ZNF295-AS1, ENSG00000275646, SPATA22, RASGRF2, ITGB1BP1, ENSG00000218586, EPS8, COPB2-DT, NEUROG2, GOLPH3, ENSG00000263212,
FNTB, H2AC15, SAMD8, TMEM134, MTRES1P1, GTSE1-DT, STXBP2, TSC22D3, NGF, RAB35, BEGAIN, EXT1, ITPR3, ASTN1, ZNF292, NMT1, ENSG00000267120, BTBD7, KCNJ5, CTTNBP2NL, RTKN2, ITCH, ENSG00000230530, ABCA5, TMEM128,
NBR2, ENSG00000268061, TIGD5, ENSG00000279771, C2CD5, AC078929.1, ZNF717, RGS9BP, APBB2, BORCS7, AC013726.1, ZDHHC1, GLT8D2, SLC25A42, CBARP, ENSG00000272259, LRRC46, WDR5B-DT, PPP2R5B, LDHA, AC009097.4, NAA35, TMC7, DNAAF9, KSR2,
SMPD3, AAAS, FUNDC2, SPATA2L, TADA3, MTX2, MYL5, SYCE3, DYNLT2B, MPDU1-AS1, FGFR1OP2, MSRA, ENSG00000244627, PAK1IP1, PPIB, FZD7, LINC00533, AL132857.1, RRM1, HOXC12, ANAPC7, SANBR, FAM222A, AL357078.1, CCT2,
STK25, HLA-DMA, ZNF845, TAF12, COX16, CALCOCO1, CCNT2, AC100778.2, TUG1, H3C4, PASK, RPS6KB2, ZNF146, AC005625.1, RASA2, AP1G2, ENSG00000197943, SEMA3G, PLSCR1, ERN1, AFDN, AC116025.2, PPHLN1, EXOC6, PUDP,
RNF213, ENSG00000233396, AL513542.1, ZNF580, ABCC5-AS1, FABP3, MED16, ACAP3, HEXD, SOD1, FBXO2, ENSG00000272438, LINC01730, ENSG00000273270, LOC729732, CPNE9, GK, ANKS1B, PCGF3-AS1, F7, NFRKB, DDX17, RASGRP2, IWS1, SPTLC1,
KLF7, SLC35E3, TTC31, STON1, ENSG00000258999, ENSG00000232487, HTRA2, EGFLAM, OGFOD3, NKX3-1, WDR91, LPP-AS2, MEPCE, ENSG00000256879, IGLVV-66, LINC00605, PTENP1-AS, ENSG00000268083, ENSG00000238085, METTL1, SH3TC1, SKOR1, FBXL5, LPP, ENSG00000278934,
TBK1, PALM3, AC068389.2, ABCG2, SPRY1, RTF2, DYNC2I2, MICOS13, DEPDC1, VAMP7, ENSG00000232273, TASOR2, AAMP, SEPHS1, EMG1, DLEU1-AS1, NUP88, PJA1, RNF152, SLC9D1, AC092944.1, ANKRD26, RETREG2, HEATR6, GAS6,
APP, CLINT1, PPP1R16A, ANKRD17, SLC1A2, E2F6, FBXW4, CEP170, ZBTB24, PLEC, ENSG00000249307, SYT3, NUTM2A-AS1, ZNF133, CARMIL3, MIR4706, KIF19, PDE1C, ENTPD8, FXYD6, AC092720.1, AL353771.1, ZNF653, NRAS, RAD21L1,
ENSG00000271581, LRRC8E, ACOT13, AGPAT4, MIR4638, CHKB, CZIB, RPL10A, FSIP1, ENSG00000237193, AC084018.2, RPS2P46, SLC11A2, ZCCHC17, FAM174B, LOC100506235, CENPI, SNORD83B, WDR12, ZER1, CSE1L-DT, C8orf76, ZNF778-DT, SNCB, FOXL2,
ENSG00000259088, HRAS, CHD4, CAD, MRPL28, CCDC200, BOLA1, SYPL2, L1CAM-AS1, FRZB, SUSD4, SNORD26, MYL6, ENSG00000264058, CALM3, KRR1, NOP9, RTL8B, PWP2, CETN1, PPP1CB, IFIT1, EMC3, SAXO2, CERCAM,
UBAP2, FBXL19-AS1, NDUFB2-AS1, ASPHD1, MAN1C1, SVEP1, CFAP298, ZNF549, SRP14, AC034102.4, FLVCR1, TRAPPC6A, RNLS, CACNA1H, ENSG00000234233, ADAMTS7, ENSG00000260342, OGFRL1, RPL26L1, AL358472.4, ERGIC3, ENSG00000275948, ZNF789, AC005546.1, ENSG00000273179,
ENSG00000273025, CBX1, PIK3CA-DT, RNU2-2, AHI1-DT, SEC23B, NLE1, IRX4-DT, ENSG00000228791, KCNAB3, ENO2, LRRC41, CDHR1, MARCHF7, AC087521.3, HSPA1B, TEC, TCFL5, RRAS2, SLC12A9, E2F7, MRPL39, NVL, PIAS1, ACYP2,
HTATSF1, FNBP1L, PDE6D, LINC03008, ENSG00000280161, PLSCR3, CREBL2, WDR45B, IDH2, PRKCD, CNP, UBLCP1, ENSG00000272894, NAE1, PPIL4, MOCOS, ARL13B, RASGRP1, NIPA1, MARK1, RPL7L1, SLC25A20, CSGALNACT2-DT, WDR53, SMDT1,
PUM1, WNT16, AL731577.2, SNORD96A, ENSG00000186854, GAD2, AL353708.1, CASP6, ZNF16, BRWD1, IZUMO1, PMS2, ESF1, MRPS34, EOGT, ZNF527, MRPL38, SDCBP2-AS1, ETS2, AC010907.2, H2AC11, MRPL51, ENSG00000236118, USF1, BUB1,
CEP43, HHAT, LINC03011, PHF21A, TEX38, FCHO1, BCORL1, RN7SL3, ACBD5, RNF25, ZFX-AS1, MRPS18A, ENSG00000227713, MOXD1, AL162724.1, NPLOC4, ANGPTL6, PTRHD1, ATMIN, PURG, SLC25A4, IKZF1, TBC1D30, TP53TG5, DCAF12L2,
ZFP36L2, MIR759, AC099524.1, ENSG00000261553, PLAAT3, ZNF555, ADCY1, AC104564.2, MT-TS2, LINC00910, RPL9, MIPEPP3, PELP1-DT, HSF2BP, RIMS2, ENSG00000269859, ZNF213-AS1, MACROH2A1, CLSTN3, DNTTIP1, CRLF1, PROX1, TAF3, YBX2, ANTKMT,
NSDHL, ENSG00000272647, SLC61A1, LOC124904642, DYSF, ENSG00000258633, ZBTB7B, WNT1, R3HDM2, MTNR1A, SMIM29, ZNF611, ATP8B3, PRAMEF20, FAM86JP, GLUD1P2, LRRC58, MRAP, ENSG00000213904, LRRC10B, ENSG00000260608, AL022313.2, FHIP1A-DT, PARP10, CCDC127,
ENSG00000253819, TNFAIP1, ENSG00000259347, MIR760, AGPS-DT, ZBTB44, CUL5, MIR210, DTNA, KCTD2, MIR4482, KCNJ2-AS1, MIR30A, HPCA, SNX1, ENSG00000283352, TTLL4, PRDM16, TSSK3, PAGR1, PODNL1, DYNLL2, GINS1, GIGYF1, FAM86HP,
CELSR2, RSAD1, SNTG2-AS1, SGF29, GTF2A1, FRG1-DT, DYRK3, FAM221A, KIF18A, TAFA4, RPL26, AL162231.2, JTB, PKDCC, FAM227B, HEMK2, ENSG00000236200, ERP44, OSBPL5, AL035701.1, LAMC1, TMEM109-DT, POLN, SYT8, FRG1BP,
ATP1A1-AS1, MED14, PACC1, FRS3, ING4, THAP8, FARP1, ATRN, STARD5, RBBP5, FZD8, ENSG00000279010, BTBD9, ARHGEF19, ENSG00000282413, ENSG00000279672, ENSG00000269968, ABHD14A, EEF1G, PMEL, ACO2, CCDC88A, BOLA3-DT, PUS10, ZNF837,
CTNNBL1, SELENOP, OCIAD1, BZW1, KBTBD11-OT1, PLXDC2, ENSG00000270136, PLS1, NUB1, FGF2, ZXDC, AL359878.1, MYG1, ISLR2-AS1, TGIF1, ATP13A3, GNPTAB, PIGK, U2AF1, DKC1, RNF157-AS1, STAMBPL1, PLXNA2, CEMP1, SNRPD2,
VKORC1, WHRN, EIF4G1, PAFAH2, PRDM1, RSRC1, PRKAB2, MIR22HG, EPN3, CBX6, DPP9, RPSAP52, SCYL2, XRCC2, OAZ3, KMT2B, ENSG00000259155, SRD5A3, ZNF669, PACSIN2, RNF139, CCN1, ENSG00000252410, TAGLN, SNRPD3,
PRCD, ZNF470, KRT17, FSTL5, SNORD84, MT-TP, PPM1A, SNX5, ASPG, OSMR, CD2AP, SGSH, ANO8, ELL, IRAK1BP1, COLEC12, ZNF233, ENSG00000235438, CAMSAP2, TRIQK, DR1, RCC2, ANKRD29, TOMM40L, PSMD2,
KRABD5, H2BC5, TMEM143, MT-TM, PRPF40B, JSRP1, BBS10, ZNF25-DT, FBXO11, TMEM217, CAP2, ACVR1C, PPP2CA, NTMT1, PCNA, TBX3, SRSF9, CRIP2, BEST3, ENSG00000167774, SMG6, PEX13, IMMP1L, MAP2K4, CCER2,
HLX, AC016738.1, ENSG00000263917, RTL10, ENSG00000234685, SYN2, GAL, MARVELD2, EMX1, KLF11, SNRPF-DT, WT1, RAET1K, EPIST, C1orf53, CCNE1, DCLRE1C, APMAP, RPL6, AIDA, HYI, KRTDAP, SLC20A1, ELAPOR2, SEPTIN7,
AL592071.1, GNAS, DUSP18, ENO1, VPS33B, ENSG00000141858, HDLBP, ELMO2, LARP4B, TSHZ2, MIR648, ENSG00000233723, AC008764.6, SNAP25, RBM3, FOXM1, RPL7, CPNE8, RTN4RL2, AL138831.2, NDC1, IRAK3, TRPV3, RUFY1, BRCA1,
USP38, AC011498.1, FANCL, TMED5, LBX1-AS1, DNAJC27, MIR877, GJA1, GRIA2, ID1, ANKRD27, CD9, PIEZO1, KCNQ1OT1, CYB5R3, SCFD2, CYP2C18, EFEMP1, POLG, SPMAP2L, PLGRKT, ZFAT, PLEKHJ1, DPF1, ZMYM6,
PSTK, EIF2AK4, ENSG00000268784, STX1A, TMEM52B, ENSG00000261804, PGAP1, POLR3G, TNFAIP8, SH3RF3, RPL7AP47, NMT2, STARD4-AS1, PTGR1, SLC39A6, GIGYF2, NKAIN1, MGAT2, BIK, SMARCD3, C17orf75, SETBP1-DT, MED13L, OTOF, LRFN5,
MAGOHB, ENSG00000272693, AC090527.3, ENSG00000261832, PHF19, C4orf33, ENSG00000260874, MCF2L2, DCLRE1B, NUDT8, ENSG00000280122, LPCAT1, PGCKA1, DBR1, DAD1, LBH, EVC2, CDC40, ATG4C, COPB2, AC132872.1, NR2C2AP, DCBLD2, PCGF3, PGM3,
SIM1, USP28, FOXF2, RALGPS1, MEX3C, AC021016.3, ENSG00000255663, ZSCAN32, GNAQ, CCDC34, CENPV, P2RY6, ENSG00000158747, ZFPM1, CDCA7, DDHD2, AF213884.3, ENSG00000229931, SPECC1-DT, TMEM181, LMAN2L, H4C8, RASAL2, CIDECP1, SLC35G2,
ZNF567, MIR323B, REV1, MRPL32, GNG11, CCDC163, GCLM, RPS19, AHNAK2, AL449423.1, AF129408.1, SLC27A5, MYLK3, NDUFB6, ENSG00000224680, ERI3, DHFR2, KAT8, PTPN3, RPL34P17, LIMK2, TIMM17B, TRPC4, ZMYND15, PDE9A,
NOL4, RRBP1, SOX6, PRR5, FAM86KP, PGAM1P5, EXOSC6, OMA1, VWA2, LINC02944, PIM3, SERP1, CUL1, THAP10, ENSG00000261793, CSHL1, HRH1, SKAP1, GGCX, AC026787.1, SPC25, ACVR1B, SLC66A1, CREB3L4, ENSG00000267314,
TRAP1, MAP3K14, UNC79, STK38, STK10, ENSG00000265257, PSMD3, ENSG00000257800, ADGRL3, AC124861.1, ZNF646, ENSG00000230832, PIP5K1B, HES4, SHMT1, LHX8, HMCES, AC022509.3, NR1D2, WWP1, TNXB, NMU, TAX1BP3, AKAP17A, ENSG00000235237,
EIF3L, NIP7, RPL18, TRMT2A, SYDE2, IFRD2, GPRC5C, MT2A, WASHC5, ENSG00000227175, LRRC14, ELMOD1, GEMIN8, ISYNA1, ITGB1, DENND4B, TCIRG1, PARS2, ENSG00000263934, GTF2E2, HYCC1, BTAF1, UBTD1, ENSG00000225506, ING5,
LAP3, ENSG00000279539, PPP1R37, ENSG00000239552, ENSG00000227398, ZNF766, TICAM1, MICAL3, ITGB5, HPSE2, PALM2AKAP2, TRIM37, SMOC1, HNRNPDL, ALKBH4, ENSG00000260404, PDCD2L, PPP1R35-AS1, ARHGAP28, SLC60A1, AQP5-AS1, C17orf114, ENSG00000260927, BTF3L4, Z97652.1,
SPSB1, ABHD18, KDM4A, FEV, CHROMR, CCDC33, ATXN10, IER5L, ENSG00000258759, MFSD11, POLR2E, MARK4, NCAM2, CHMP4A, PGLS, LINC00550, MOAP1, ASAP2, HNRNPA1P57, POP5, SIRPB1, DARS1, GATA6, POGLUT1, CHST11,
SHBG, RIN3, ENSG00000232736, ENSG00000233547, ENSG00000272822, AL606834.2, ZFYVE27, KCTD19, CARD14, ENSG00000177337, ANXA6, RMP24, SUPT7L, AC012676.3, EXOC7, CNN2, ALKBH6, DSC3, ENSG00000184012, LINC01686, SMAD4, ENSG00000260000, ENSG00000277269, ZMAT2, ASB16-AS1,
SYNM, ENSG00000275011, SRSF7, MIR6089, PIK3CB, ADGB-DT, MPV17L2, CLVS2, C19orf53, PHLDA1-AS1, STC2, CEP120, MINDY2-DT, PDSS2, PPP6R1, ERICH6-AS1, PAPOLA, THRB, SPACA5, PAQR3, C10orf67, UPP1, SNORA26, KCNT2, MIXL1,
TRIM26, SNORA10, AURKA, KCNMA1, KIN, ZRANB3, EAF2, LGMN, THOC2, AL449266.1, SLC67A2, PMS2P4, C10orf90, ZNF697, GTF2H5, GFRA1, CISH, SH3YL1, AHSA1, ENSG00000258186, MSH5, FUT8, RN7SKP276, CHST5, CHCHD1,
HINT1, SSBP3, TESC, KCNK4-CATSPERZ, CMPK2, GNAO1, SEL1L, UQCR11, PAQR8, PPP2CB, CLSTN1, LOC101926964, TWIST1, INTS12, CCDC59, CEBPZ, SLC44A3, LOC105371062, PRELID2, AC084082.1, PPAN-P2RY11, MACROD2, UQCC3, ARAP2, NUP50,
C14orf119, NDUFB3, APOO, PSMG3-AS1, TRPM3, NR3C1, NFYC, CASP4, EPOR, MIR4512, FOXJ3, MRPL46, SLC8B1, ENSG00000176700, PHF14, BTG4, CCNDBP1, SYNGR4, RUBCN, RFXANK, PAX8, TMUB1, FREM2, ZNF343, AL139384.2,
RBMS1, EDRF1-DT, ADAMTS10, TBCCD1, APOBEC3D, MCCC1, EMBP1, NFAT5, DCPH1, SRCAP-AS1, SMG5, MED29, MSC-AS1, AC009093.2, B3GNT4, ANAPC16, MORC3, CYP4F3, IK, FADS6, CLSTN2, RIMS4, CEP70, PNMA1, GNL3L

Factor: AFF4 (ALF transcription elongation factor 4)
